Organism: Mus musculus
Source: MSigDB 2026.2.Mm, Mammalian Phenotype Ontology

Members (27):
- Aldh5a1 (aldhehyde dehydrogenase family 5, subfamily A1)
- Amph (amphiphysin)
- Arhgef9 (CDC42 guanine nucleotide exchange factor 9)
- Arx (aristaless related homeobox)
- Atp7a (ATPase, copper transporting, alpha polypeptide)
- Bloc1s6 (biogenesis of lysosomal organelles complex-1, subunit 6, pallidin)
- Cacna2d2 (calcium channel, voltage-dependent, alpha 2/delta subunit 2)
- Cacnb4 (calcium channel, voltage-dependent, beta 4 subunit)
- Chn1 (chimerin 1)
- Clcn7 (chloride channel, voltage-sensitive 7)
- Ctsd (cathepsin D)
- Dgke (diacylglycerol kinase, epsilon)
- Dnm1 (dynamin 1)
- Gabrb3 (GABRB3, gamma-aminobutyric acid type A receptor subunit beta 3)
- Hdac4 (histone deacetylase 4)
- Htr2c (5-hydroxytryptamine (serotonin) receptor 2C)
- Kcna2 (potassium voltage-gated channel, shaker-related subfamily, member 2)
- Kcnt1 (potassium channel, subfamily T, member 1)
- Lgi1 (leucine-rich repeat LGI family, member 1)
- Mbp (myelin basic protein)
- Mcoln3 (mucolipin 3)
- Msx2 (msh homeobox 2)
- Psap (prosaposin)
- Qki (quaking, KH domain containing RNA binding)
- Scn1a (sodium channel, voltage-gated, type I, alpha)
- Slc6a5 (solute carrier family 6 (neurotransmitter transporter, glycine), member 5)
- Zfp24 (zinc finger protein 24)

Gene set: MP_TONIC_SEIZURES
increased number or decreased threshold for the induction of a seizure characterized by muscle rigidity
Exact source: MP:0002826
